nicotinate metabolic process
Arabidopsis thaliana, Gene Ontology annotations

The chemical reactions and pathways involving nicotinate.

Identifier: GO:1901847
Synonyms: nicotinate metabolism
Parent terms: is a alkaloid metabolic process; is a monocarboxylic acid metabolic process; is a pyridine-containing compound metabolic process
Aspect: biological process
Evidence codes: IDA direct assay; IEA electronic annotation; IMP mutant phenotype

Genes annotated directly (4):
- AT5G05890 (UDP-Glycosyltransferase superfamily protein): involved in, IMP PMID:31611893
- ACL (acetone-cyanohydrin lyase): acts upstream of or within, IMP PMID:30055263
- AT3G53140 (O-methyltransferase family protein): acts upstream of or within, IDA PMID:28533213 | involved in, IEA
- NAMT1 (S-adenosyl-L-methionine-dependent methyltransferases superfamily protein): acts upstream of or within, IMP PMID:30055263
